Organism: Homo sapiens
Source: Harmonizome dataset GO Biological Process Annotations 2023
Set type: biological process
Association: gene-biological process associations from curated gene annotations
Measurement: association by literature curation

Genes (13):
- KCNMB4 (potassium calcium-activated channel subfamily M regulatory beta subunit 4)
- KCNMB3 (potassium calcium-activated channel subfamily M regulatory beta subunit 3)
- CALM3 (calmodulin 3)
- CASQ2 (calsequestrin 2)
- KCNIP2 (potassium voltage-gated channel interacting protein 2)
- RYR2 (ryanodine receptor 2)
- KCNMB2 (potassium calcium-activated channel subfamily M regulatory beta subunit 2)
- STIM1 (stromal interaction molecule 1)
- CASR (calcium sensing receptor)
- KCNMB1 (potassium calcium-activated channel subfamily M regulatory beta subunit 1)
- SYT1 (synaptotagmin 1)
- CALM1 (calmodulin 1)
- CALM2 (calmodulin 2)

Set: detection of calcium ion
The series of events in which a calcium ion stimulus is received by a cell and converted into a molecular signal. (Gene Ontology, GO_0005513)
Link: http://amigo.geneontology.org/amigo/term/GO_0005513
